GO term: subpallium development
Species: Rattus norvegicus
Database: Gene Ontology annotations
Description: The process whose specific outcome is the progression of the subpallium over time, from its formation to the mature structure. The subpallium is the base region of the telencephalon.
Identifier: GO:0021544
Parent terms: is a animal gross anatomical part developmental process; part of telencephalon development
Child terms with annotated genes: striatum development (24); subpallium cell proliferation in forebrain (2); subpallium neuron fate commitment (2); regulation of timing of subpallium neuron differentiation (1)
Aspect: biological process
Evidence codes: ISO sequence orthology

Genes annotated directly: acts upstream of or within, ISO (5):
Dlx1, Dlx2, Fgf8, Gli3, Gsx2

Further genes annotated to more specific terms (26):
- Secisbp2 (SECIS binding protein 2)
- Ascl1 (achaete-scute family bHLH transcription factor 1)
- Mkks (MKKS centrosomal shuttling protein)
- Bbs1 (Bardet-Biedl syndrome 1)
- Rarb (retinoic acid receptor, beta)
- Foxp2 (forkhead box P2)
- Mecp2 (methyl CpG binding protein 2)
- Shank3 (SH3 and multiple ankyrin repeat domains 3)
- Hprt1 (hypoxanthine phosphoribosyltransferase 1)
- Zswim6 (zinc finger, SWIM-type containing 6)
- Foxp1 (forkhead box P1)
- Drd2 (dopamine receptor D2)
- Slc7a11 (solute carrier family 7 member 11)
- Bbs2 (Bardet-Biedl syndrome 2)
- Cntnap2 (contactin associated protein 2)
- Bcl11b (BCL11 transcription factor B)
- Aldh1a3 (aldehyde dehydrogenase 1 family, member A3)
- Ogdh (oxoglutarate dehydrogenase)
- Bbs4 (Bardet-Biedl syndrome 4)
- Lrrk2 (leucine-rich repeat kinase 2)
- Drd1 (dopamine receptor D1)
- Enpp1 (ectonucleotide pyrophosphatase/phosphodiesterase 1)
- Htt (huntingtin)
- Slitrk5 (SLIT and NTRK-like family, member 5)
- Inhba (inhibin subunit beta A)
- Gabrb3 (gamma-aminobutyric acid type A receptor subunit beta 3)
